Transcription factor: FOXI3 (forkhead box I3)
Species: Homo sapiens
Database: ChEA3 tissue library, liver
Content: genes co-expressed with the factor in samples of this tissue

Co-expressed genes (300):
DNAH9, VRTN, ANKRD62, RBBP4P5, GAD2, TARDBPP2, ELMOD1, TMEM239, HNRNPA1P17, RP11-389O22.5, CTC-398G3.1, TMPRSS7, OR5A1, EEF1DP6, RP11-104C4.6, SEPTIN14P1, CPAMD8, PRDX2P1, AC098614.1, GPR151, RPSAP43, NF1P9, MSANTD2P1, C1orf141, RP11-573G6.2,
PTMAP3, DEFB108B, RP11-244F12.1, RP11-147I11.1, MTND3P13, OR4K2, POTEA, NF1P2, AIFM1P1, VN1R74P, UBE2CP4, PRSS59P, VDAC2P1, SLC7A15P, BDP1P, RP1-140K8.3, OR4U1P, WFDC9, RP1-69B13.2, RP11-195C7.2, MEP1AP4, TMEM114, RP11-96K14.1, GM2AP1, RP11-60C6.3,
RPL23P11, BIRC8, RPS4XP8, KRTAP26-1, FABP3P2, PPIAP27, POTEB, RP11-557F20.2, C1orf87, RP11-429O2.1, AC004159.1, VSTM2B, PNPT1P2, GRAMD4P2, CTD-2146O16.1, SALL4P5, RP11-313I2.8, U66059.29, PGAM4P2, OR6C5P, OR51N1P, IMMP1LP2, ECM1P2, CENPIP1, CCND3P2,
TAAR9, MTND4P2, OR4D5, RP11-321E2.6, RP11-162D9.1, SLC25A5P9, SLX9P3, RP11-399D15.1, DPPA5P1, RP11-228G3.1, RP11-101B14.4, YME1L1P1, ACTL7B, MTND4LP2, MTND6P20, NDUFS5P5, RP11-629P16.1, TUBB8P8, OR11G2, MTCYBP20, FABP5P10, RP11-59E19.3, RP11-429P7.1, SLC66A2P1, RP11-598F17.2,
NEUROG1, VN1R79P, TRBV21OR9-2, RP11-126F18.2, TMEM196, RP11-1114A5.6, RPS27P5, RP11-529A4.15, CYCSP8, ANKRD30BP2, ENPP7P11, CUL1P1, AC104651.2, SIGLEC28P, RP11-651J20.1, RP11-723C11.2, RP11-626K17.5, LYPLA1P3, MTND2P23, OR8S21P, RP11-359B20.1, EIF1P2, PSAT1P4, RP11-96J19.4, PGBD4P8,
ASS1P10, AC096553.5, EEF1DP8, RP11-1217F2.20, BCAR1P1, CYCSP1, RP11-707M1.1, RPL12P39, RPP40P1, RFPL4AP3, RP11-72M10.7, CTC-360J11.7, RPL31P59, RPS20P23, CTD-2552B11.3, RP5-1053E7.2, PSMD12P1, HMGN2P13, TLK1P1, OR9A3P, RP11-247I13.6, MTND3P10, PRELID3BP8, AC092628.3, RP11-140C5.3,
NMNAT1P5, CTD-2315A10.2, CELA1, FAM197Y6, NDUFA5P10, TBC1D3P7, MRPL45P1, TRBV26, AF121897.4, DNAH2, RP11-737G21.1, HNRNPKP5, MRPL2P1, RP11-803A13.1, DPRXP5, RP11-66N5.2, TXNP1, RP11-959F10.4, RP11-748H22.1, OR9A1P, OR6S1, MTCO2P31, AC087499.7, BCRP5, FCF1P3,
MTATP6P31, SDAD1P3, OR10AD1, GAPDHP75, CFL1P8, SLC9A3P2, RP11-406H23.5, AC002553.4, PHB1P10, SPAG11B, RP11-597A11.4, IGHV3OR16-6, NXNP1, IL36A, RP4-539M6.18, RP3-477M7.6, RPL23AP73, RP11-458F8.3, KRTAP9-6, RP13-977E11.1, RPL17P33, RP3-450M14.1, USP8P1, RP11-702C7.1, H2BC1,
RP11-325K19.2, CTD-2313N18.8, SLC4A8, MTATP6P27, RP11-1277H1.3, RPSAP40, ACTC1, AP000648.3, RP11-731C17.1, VPS35P1, CTC-463N11.1, APELA, RP11-321A17.3, AC015922.5, CHST6, RSU1P1, AC079834.1, H4C7, RNFT2, RAP1BP1, RPS10P18, CTC-278L1.1, MUC7, SSBP2, H2AC2P,
COQ10BP2, AC020983.5, PSG11, MTND3P2, RP11-439A17.5, SLC25A51P3, RP11-446H18.1, AL022578.1, RP11-30P6.1, RP11-123C5.5, IGLJCOR18, AC092646.2, AKR1B1P6, CNGA4, MTND4P14, RP11-216L13.16, SFTPB, PSMD4P1, OR13D3P, ZNF714, MTCO3P31, NMBR, OR2AJ1, IZUMO2, FAM197Y7,
RP11-435P24.2, ZNF804B, AC019109.1, GGT8P, LMNTD1, TRBV20OR9-2, RP1-69E11.3, RP11-19G24.2, ENPP7P5, ATP1A4, RP11-8P13.1, CD200R1L, SIGLEC18P, RP11-809N15.3, ZSCAN10, TUBG1P, SMIM18, NOX3, CTD-2528L19.4, NLRP13, TRIM13, DEFB122, MTCO1P46, MARK2P17, RP11-137N23.1,
CTB-47B8.4, AC136612.1, AC010886.2, RP11-297L17.6, RP4-635A23.3, HSD17B7P1, CTC-281F24.2, CRB2, HMGN1P18, OR6M1, RP11-454H13.1, ZNF728, MTCO3P10, OVCH1, DDX25, RP11-445N18.3, RP11-216N21.1, GRIP1, BUD13P1, CH507-236L23.5, KCNB2, SMPD4P2, HOXB1, ATP5MC1P6, SLC19A4P
